# Cellular responses to stimuli

Organism: Homo sapiens
Source: Harmonizome dataset Reactome Pathways 2024
Set type: pathway
Association: protein-pathway associations from curated pathways
Measurement: association by literature curation

Genes (864):
STAP2, PRKAR1A, FZR1, NUP153, ITGAV, EXOSC9, RPL37A, RPA2, HDAC3, TBL1XR1, YME1L1, HTRA2, NFYA, CDKN2D, IL6, SIRT3, CBX4, FNIP1, SEC31A, RPLP2, ATF6B, GRB10, TUBA4B, CREB3L2, XPO1,
MAFK, MT1E, RAE1, SULT1A3, PDE4D, SSR1, DYNC1LI1, RPS15A, PRKAA2, GSTA1, RPS4X, COX7A2L, RPS28, RPS6KA3, GOSR2, UBE2E1, CDKN2A, E2F3, RAMP2, DNAJB6, PIK3CD, COX5A, RPL39, NUP35, PTGES3,
PRDX6, TNRC6C, MT3, COL4A6, PSMB2, ATP7A, RPS24, AGO4, H2BC11, VEGFA, H4C1, TATDN2, RPL34, LAMTOR1, AJUBA, CAPNS2, MED1, MINK1, G6PD, RPS8, ATP6V0E1, CRYBA4, CCAR2, RPL14, ATF4,
RLN1, IFNB1, TUBB6, LMNA, SUZ12, EPO, EXOSC7, HSPA1B, CALR, CTNNB1, CDKN2B, NCF1, MTOR, PGRMC2, RPL28, HSP90B1, H2AC18, FOXO3, RICTOR, SIN3B, FKBP4, UBE2S, TNFRSF21, IGFBP7, PRDX1,
HSPA13, STAT3, MT1A, PTK6, COX7C, H2AC6, SERP1, RPS18, ADRM1, RING1, ATF3, RPS14, RPS6, CAPZA1, DCTN1, GNG8, BAG5, WIPI1, PSMA7, GNAQ, H2AX, EIF2S1, BRCA1, CSRP1, TALDO1,
CCL2, COX6C, PPP1R15A, NFKBIA, NLRP3, RPL22, AKT1S1, TUBB4B, RORA, RPL6, HMGA2, RPL10L, RPL23, PRDX2, EXOSC2, WDR59, HIF3A, MBTPS2, PHC1, MT1X, CYCS, COX7B, RRAGB, FBXL17, CSNK2A1,
POT1, GNGT2, MYDGF, WDR24, BAG3, DCTN6, E2F2, GCLC, HSP90AB1, MAPK14, HSPA8, CALCRL, WIPF1, KHSRP, DDX11, CXCL8, TXN, CCNE2, MAPKAPK5, AREG, PHC3, H2BC26, CAPZA2, MAP2K7, NRF1,
GSTA3, NUP62, AR, DNAJC7, IL1A, TCIRG1, NUP214, COXFA4, ADCY3, ABCF2, APOA1, ANAPC11, DYNC1LI2, PSMD1, EP300, ANAPC2, VCL, SP1, ATP6V1G2, EXTL3, DNAJA2, VCP, RRAGA, FAU, H2BC15,
UBB, HDGF, ME1, EDEM1, NUP188, KICS2, PSMC3, ETS2, HM13, CLEC1B, PIK3CA, ST13, CDH5, HMOX2, GNAS, H1-3, ATP6V1A, RPL39L, ANAPC1, HSPA4, PSMB4, TUBB3, HIRA, RPS12, NUP88,
BCL2L1, RPL22L1, BACH1, BTRC, RPS16, RRAGC, NFYB, H2AB1, H2BC17, BAG2, RPL41, MBTPS1, ANXA2, BCL2, MT2A, HBA1, HIGD1C, GNB3, RPL38, H2BC5, RBX1, MRPL18, KDR, PRKACG, NR1D1,
PGR, PPP2CA, SHC1, RPL19, PTK2, RPS4Y1, PSMA1, NUP50, NPLOC4, UBE2D1, BMAL1, VHL, ASF1A, MT1F, ANAPC7, EGLN2, ATOX1, TLN1, TFDP1, TUBB2B, EIF2AK1, EXOSC4, TXNRD2, EEF1A1, PHC2,
RPL27, YWHAE, CAMK2B, PRKCD, MAPK11, NUP210, HIKESHI, ERF, RPS29, ATP6V1E1, ACTR1A, AGO1, NUP43, H3-3A, RPS27, KAT5, COX5B, PSMA2, COX6B2, H1-5, COX4I2, ITGB3, POM121C, CDK4, CHUK,
RPS3A, PRDX3, GPX3, RNF2, GNG10, NUP85, ABCG2, ANAPC10, PRKCI, CAPN2, RPL13A, PSMD14, ATP6V1H, NCOA1, ID1, H1-1, MAPKAPK2, CABIN1, PLA2G4B, RPL10, DNAJA1, NUP160, GPX2, HSPH1, ATP6V1C1,
RPL23A, GNA11, BAG4, RPSA, DNAJB9, RPS4Y2, CBX2, GNG5, UBC, MAP2K4, CDKN1B, MT1H, DYNLL1, EXTL2, NOS3, UFD1, NPRL2, RPA1, SEM1, HSPA6, BAG1, RPS15, RPS26, GNB4, MOV10,
AQP8, UBA52, RPS17, IGFBP1, H1-2, RPLP0, CUL7, TNRC6B, EGF, HSPB8, COX4I1, ABCC1, H2AZ2, ADD1, RXRA, DCSTAMP, CREB3L3, ATF6, GNG7, HDAC6, TGS1, H1-4, SRPRA, PANX1, ADCY8,
RPL7A, TBL1X, COX6B1, SESN1, RPL13, DIS3, GNG4, NOX4, PIK3CB, KLHDC3, ATP6V0C, CAMK2D, MEF2C, RPL12, ATF2, DEDD2, RHEB, FNIP2, TUBA3E, RPL29, RPL3, PRKACA, TNRC6A, DNAJC3, NCOA6,
EIF2AK3, NCF4, GNG11, MLST8, HSPD1, RPA3, KPTN, PIK3R2, TUBB1, KDM6B, ATP6V1B1, AKT3, FKBP5, E2F1, PSMB7, CDC16, LAMTOR3, PRKACB, PKN2, GSR, GSK3A, TXNRD1, TUBA3C, PRR5, NFYC,
EHMT2, DYNC1I2, MUL1, CAMK2G, RPL37, COX7A2, STOML2, ASNS, HERPUD1, RPS13, CCS, CEBPG, CYBB, DYNLL2, RPL3L, CAT, PPP2R5B, EXOSC6, GNG2, RPS9, TLR4, CAPZA3, TERF1, CREBRF, CBX6,
RPS6KA1, EIF2S2, NPRL3, COX7A1, SOD1, ATP6V1C2, ADCY1, GPX7, CBX8, DPP3, PSMC1, DELE1, NUP205, RPS10, CCNE1, MRE11, PSMA3, SH3BP4, TNIK, TXN2, RPL8, SNCB, TRPV4, SOD2, COX8C,
MAPK3, TRIM21, ATP6V0B, TINF2, ITGA5, RANBP2, CUL3, SYVN1, RAI1, ACD, H2BC3, MAP2K6, EZH2, TKT, ETS1, ANAPC15, NCF2, HSPA1L, GNG13, TUBB4A, MAP1LC3B, LAMTOR4, HSPA12B, DNAJC2, RPL27A,
SZT2, CEBPB, DNAJB11, COX6A1, CREB3L4, PRKAR2A, RPL32, EXOSC5, FOS, SEC13, GSK3B, GNG12, HIGD1A, RPS6KA2, IKBKG, ATP6V1E2, TUBB2A, ANAPC16, LIMD1, RPS25, ELOB, IMPACT, PRKAR2B, ITFG2, CAPNS1,
HIF1AN, H2BC9, AMER1, RPL35A, ATM, RPL24, TUBB8, H2AC4, PPARA, NUP54, PGD, RPS7, NR3C1, OMA1, TUBB8B, ABCC3, MAFG, CDK6, EXOSC3, ADCY4, ELOC, RB1, AKT2, EP400, CUL1,
SLC38A9, HSBP1, PDIA5, MEF2D, CXXC1, ANAPC4, CASTOR1, MAP4K4, PPP2R2A, RPTOR, RRAGD, TERF2IP, MYC, UBE2C, PPP2R1B, RPL4, H3-4, RPL9, HSPE1, CSNK2B, BLVRB, ATP6V1G3, CDC27, RPS2, LAMTOR5,
RELA, MDM2, RPL26L1, ABL1, IDH1, RAD50, NCOR1, ATP6V1G1, MAPK10, RPS27A, RPS21, ADCY9, SCMH1, MAPK9, WFS1, SQSTM1, NUDT2, PPARGC1A, FN1, PSMD8, RPL11, FLT4, CA9, YAP1, MAPK7,
MMP14, H2BC13, CRYAB, GNGT1, CYBA, PSMA6, H2AC14, PSMD6, CRTC1, NUP37, CDC23, PSMD2, EIF2S3, ITGB1, H2BC1, JUN, NUP42, RPS11, HSPA12A, DNAJA4, HELZ2, ERO1A, SRXN1, CDC26, PREB,
PDIA6, NPAS2, TUBA1A, ADCY2, CITED2, RPS23, NRIP1, H2BC4, PSMA4, CREB1, HSPA1A, HMOX1, TERF2, NBN, GNB2, AKT1, CALM1, IKBKE, UBE2D3, VENTX, SIRT1, SESN2, UBE2D2, GCLM, SRPRB,
ATP6V0D2, DCTN5, TPP1, HIF1A, GNB1, RPS19BP1, NUP107, RPL18A, CCNA2, NDC1, DYNC1H1, COX6A2, SLC7A11, PDPK1, IKBKB, CREB3, MAP3K5, COX8A, PPP2R1A, EGLN1, CHD9, UBN1, EED, GPX6, RPL36A,
MTF1, ATP6V0E2, TUBA4A, PSMD13, HSPA14, PSMC5, NFKB1, TPR, TFDP2, PSMC4, NCOR2, H2BC12, RPL18, CREB3L1, CAMK2A, RPL26, ERN1, HSPA9, RPL30, NUP98, PDGFA, LAMTOR2, GPX8, HSPA5, PSMB6,
PSMC6, ARNT, CLOCK, PSMD3, XBP1, GML, SERPINH1, MT4, CASTOR2, DEPDC5, PSMC2, TRIB3, CREBBP, MDM4, NUP58, PSMA5, H2AC7, RPS3, TSPYL2, MAPK1, NUP155, PIEZO1, SEH1L, PARN, RPS20,
PSMD12, NOX5, MT1M, FABP1, ATR, MAPKAP1, ADCY5, GNB5, LY96, H2AJ, TP53, DCTN3, RPL35, MAPK8, YIF1A, PSMD11, ESR1, MT1G, STIP1, SKP2, H2BC14, RBBP7, LMNB1, DCTN4, ZBTB17,
PSMB3, NUP93, CTDSP2, GCN1, ATP6V1F, HYOU1, DNAJB1, GFPT1, ATP6V1D, AGO3, EXOSC1, CHAC1, CAPZB, ANAPC5, HMGA1, EIF2AK4, RPS19, H2BC21, CDKN1A, LONP1, SLC46A1, MIOS, DCP2, RPL21, STAT1,
WTIP, RPL15, RPS5, RPL17, H2BC12L, SIN3A, RPL31, RBBP4, ADCY6, NQO1, CARM1, EGLN3, HSPA4L, MAPKAPK3, HBB, GPX5, RPS27L, RPL10A, CDK2, HSPA2, H2AC20, NUP133, GSTP1, CRTC3, NOTCH1,
HSP90AA1, PSMB1, DEFA5, RPLP1, ATF5, DCTN2, EXOSC8, ACTR10, ARFGAP1, CSNK2A2, NR3C2, TUBA8, NFE2L2, H1-0, H3C8, ADCY7, MAP2K3, EHMT1, PHB2, HSF1, PTPN1, SMARCD3, P4HB, SKP1, TUBA1C,
BMI1, AAAS, RPL36AL, ADM, BLVRA, POM121, DDIT3, PALB2, NCOA2, CUL2, PRKAR1B, PECAM1, CCNA1, KEAP1, TUBAL3, APOB, FLCN, GNG3, RPL36, TXNIP, PSMD7, RPL7, RPL5, FYN, CRTC2,
GPX1, CDKN2C, P2RY2, TUBA1B, ACADVL, MT1B, H3C15, PSMB5, ALB, DYNC1I1, KDELR3, EXTL1, SOD3, ATP6V1B2

Link: https://reactome.org/PathwayBrowser/#/R-HSA-8953897
